Organism: Xenopus laevis
Source: Gene Ontology annotations
Aspect: molecular function
Evidence codes: IEA electronic annotation; ISS sequence or structural similarity

Genes annotated directly (1):
- rnf168.L (ring finger protein 168, E3 ubiquitin protein ligase L homeolog): enables, ISS

Genes annotated directly: enables, IEA (5):
optn.L, tnip2.L, ikbkg.L, tnip2.S, optn.S

GO term: K63-linked polyubiquitin modification-dependent protein binding
Binding to a protein upon poly-ubiquitination formed by linkages between lysine residues at position 63 in the target protein.
Identifier: GO:0070530
Parent terms: is a polyubiquitin modification-dependent protein binding
